purine ribonucleoside bisphosphate metabolic process
Homo sapiens, Harmonizome dataset GO Biological Process Annotations 2015

The chemical reactions and pathways involving a purine ribonucleoside bisphosphate, a compound consisting of a purine base linked to a ribose sugar esterified with one phosphate group attached to each of two different hydroxyl groups on the sugar. (Gene Ontology, GO_0034035)

Link: http://amigo.geneontology.org/amigo/term/GO:0034035
Set type: biological process

Genes (17):
BPNT1, ENPP1, PAPSS1, PAPSS2, SLC26A1, SLC26A2, SLC35B2, SLC35B3, SULT1A1, SULT1A2, SULT1B1, SULT1C2, SULT1C4, SULT1E1, SULT2A1, SULT2B1, SULT4A1
